# positive regulation of apoptotic DNA fragmentation

Organism: Bos taurus
Source: Gene Ontology annotations
Aspect: biological process
Evidence codes: IEA electronic annotation

Any process that activates or increases the frequency, rate or extent of apoptotic DNA fragmentation.

Genes annotated directly (1):
- IL6 (interleukin 6): involved in, IEA

Identifier: GO:1902512
Synonyms: positive regulation of DNA catabolic process during apoptosis; positive regulation of DNA catabolism during apoptosis; positive regulation of DNA fragmentation involved in apoptotic nuclear change; positive regulation of endonucleolytic DNA catabolic process involved in apoptosis; up regulation of apoptotic DNA fragmentation; up regulation of DNA catabolic process during apoptosis
Parent terms: is a regulation of apoptotic DNA fragmentation; is a positive regulation of DNA catabolic process
Regulates: positively regulates apoptotic DNA fragmentation
